positive regulation of aspartic-type peptidase activity
Mus musculus, Gene Ontology annotations

Any process that activates or increases the frequency, rate or extent of aspartic-type peptidase activity.

Identifier: GO:1905247
Synonyms: up regulation of aspartic-type peptidase activity; up-regulation of aspartic-type peptidase activity; upregulation of aspartic-type peptidase activity
Parent terms: is a positive regulation of peptidase activity
Aspect: biological process
Evidence codes: IMP mutant phenotype; ISO sequence orthology; ISS sequence or structural similarity

Genes annotated directly (1):
- Grn (granulin): involved in, IMP PMID:28453791; ISS; ISO
